GO term: protein de-2-hydroxyisobutyrylase activity
Species: Gallus gallus
Database: Gene Ontology annotations
Description: Catalysis of the reaction: H2O + N6-(2-hydroxyisobutanoyl)-L-lysyl-[protein] = 2-hydroxy-2-methylpropanoate + L-lysyl-[protein].
Identifier: GO:0160010
Parent terms: is a hydrolase activity, acting on carbon-nitrogen (but not peptide) bonds, in linear amides
Aspect: molecular function
Evidence codes: IEA electronic annotation; ISS sequence or structural similarity

Genes annotated directly (2):
- HDAC2 (histone deacetylase 2): enables, IEA; ISS
- HDAC3 (histone deacetylase 3): enables, IEA; ISS
